# trichostatin A

Organism: Homo sapiens
Source: Harmonizome dataset CTD Gene-Chemical Interactions
Set type: chemical
Association: gene-chemical associations by manual literature curation
Measurement: association by literature curation

A trichostatin that has formula C17H22N2O3. (Chemical Entities of Biological Interest Ontology, CHEBI_46024)

Genes (163):
CDKN2A, ELAVL1, CLDN3, GDF15, H4C16, MCL1, PSMB4, CLIC1, GCM1, CST6, RARB, VIM, DACT3, H2BC4, CTNNB1, PPIA, ATP5F1B, RHOB, GAPDH, RARA, KDM4A, SLC25A1, NRP1, HNRNPA2B1, RPLP0,
CCND1, PGR, CASP8, ANXA2, PRDX1, CTLA4, CDKN1B, CASP7, HSPA9, CYP1A1, BCL2, NAB2, CASP9, DCT, MAP2K1, ESRRA, IL6, SP1, LEF1, TERT, APEX1, MAPK9, RELA, GGT1, COX5B,
NES, DVL2, AIFM1, HDAC3, IL1B, TPM4, AKT1, PTEN, FOXP3, CASP10, GSTP1, RASSF1, CYCS, ESR1, FOLR2, MAPK3, PARP1, CLU, SLC39A6, BMI1, TGFBR2, WWOX, AR, HDAC6, CASP3,
HSP90AA1, IKZF3, RB1, CXCL8, CCNA2, SLC5A5, BAK1, MECP2, NR4A1, BID, HOXB4, JUN, TPT1, HHEX, TPM3, SP3, TRADD, VDR, ESRRG, BCL11B, CXCL5, KRT8, BDNF, ELK1, TCF4,
KAT2B, FHIT, MAP1LC3B, REST, IFNG, HR, MAPK8, TNFRSF10B, ESR2, EP300, CCND3, PTGS2, CDH1, CCNB1, HDAC1, DUSP1, CD69, CREBBP, TP53, ABCC2, CCND2, IL7R, NCOR2, EIF4EBP1, SOD2,
TNFRSF1A, CXCL14, MBD2, NR3C1, CSF2, BIRC5, BAX, BTD, TP63, TNF, SFRP2, VCAM1, TNFRSF18, HTRA2, MCM2, H2AX, IL2, HDAC2, MYC, SET, RARG, MAPK14, GFAP, MAPK1, H3-4,
PPP1R1B, CD44, BCL2L1, CCNE1, TFAP2C, EGR1, APAF1, DNMT3B, HLCS, FGF21, CDH11, CDKN1A, TYMS

Link: http://ctdbase.org/detail.go?type=chem&acc=C012589
